Fer1 (48 related 1)
Drosophila melanogaster, TFLink, small-scale evidence

Targets (1):
- Or59b (Odorant receptor 59b): genetic interference [REDfly]; PMID 25760344, 20965965
